PMC10290283-biol-2022-0622-sm3.pdf-472-ZNF575 ZNF575
Homo sapiens, Enrichr library Rummagene transcription factors

Study: PMC10290283
Set type: gene sets mined from supplementary tables of open-access papers
Resource: https://rummagene.com/

Genes (36):
- AGBL5 (AGBL carboxypeptidase 5)
- ANKRD42 (ankyrin repeat domain 42)
- BMP15 (bone morphogenetic protein 15)
- CPT1C (carnitine palmitoyltransferase 1C)
- DEFB115 (defensin beta 115)
- DUSP1 (dual specificity phosphatase 1)
- DUSP14 (dual specificity phosphatase 14)
- EXOC4 (exocyst complex component 4)
- FUS (FUS DNA/RNA binding protein)
- MFSD11 (major facilitator superfamily domain containing 11)
- MMP2 (matrix metallopeptidase 2)
- MRAP (melanocortin 2 receptor accessory protein)
- MRGPRX2 (MAS related GPR family member X2)
- MRGPRX3 (MAS related GPR family member X3)
- MRPL42 (mitochondrial ribosomal protein L42)
- NLRP12 (NLR family pyrin domain containing 12)
- NUDT9 (nudix hydrolase 9)
- PHGR1 (proline, histidine and glycine rich 1)
- PTGER4 (prostaglandin E receptor 4)
- PTPRD (protein tyrosine phosphatase receptor type D)
- RAB40A (RAB40A, member RAS oncogene family)
- RAB40AL (RAB40A like)
- RAB40B (RAB40B, member RAS oncogene family)
- RIT1 (Ras like without CAAX 1)
- RNF123 (ring finger protein 123)
- RRAD (RRAD, Ras related glycolysis inhibitor and calcium channel regulator)
- SCLY (selenocysteine lyase)
- SF3A3 (splicing factor 3a subunit 3)
- SLC28A1 (solute carrier family 28 member 1)
- SYT2 (synaptotagmin 2)
- TENT4A (terminal nucleotidyltransferase 4A)
- TEX13B (testis expressed 13B)
- TGM3 (transglutaminase 3)
- TM4SF19 (transmembrane 4 L six family member 19)
- TNNI1 (troponin I1, slow skeletal type)
- TRAPPC13 (trafficking protein particle complex subunit 13)
